# LINC02213

Organism: Homo sapiens
Source: Enrichr library lncHUB lncRNA Co-Expression
Set type: genes whose expression correlates most with the named gene across public RNA-seq samples
Resource: https://amp.pharm.mssm.edu/lnchub/

Genes (100):
CFAP90, CIMIP1, NEK5, MAP3K19, GOLGA8F, CFAP45, FOXJ1, DNAAF8, FAM81B, PROP1, RSPH1, OR4K2, CLXN, LRRC43, VWA3A, TTC21A, CFAP126, SLC35G4, DNAH9, FAM221B, CDHR4, APOBEC4, PPIL6, DNAH3, TMEM225,
DNAI1, KIAA2012, ZMYND10, MORN5, GOLGA6C, CATSPERD, CFAP276, DNAAF6, CFAP57, CNGA4, ODAD1, GOLGA6D, SLC35G3, TOGARAM2, AKAP14, CFAP43, CIMIP6, FAM216B, GAS2L2, VWA3B, DRC1, SLC35G5, ROPN1L, AGBL2, C11orf97,
TMEM212, CFAP161, CFAP52, DTHD1, CFAP144, OR2B3, DRC2, CFAP77, DRC3, ARMC3, DEFB118, TTC16, SNTN, GOLGA6B, DAOA, OR9Q1, OR5W2, TEX54, ANKRD66, SPEF1, STOML3, CFAP206, DNAAF1, NFILZ, WDR38,
CIBAR2, SPMIP6, DCDC2B, CFAP107, TPPP3, MROH9, LRRC74B, TEKT2, LRRC71, LRRC18, AK7, CIMAP3, TEKT1, CFAP299, TAAR5, LRRC46, DNAH12, CFAP53, SAXO2, CFAP100, C6orf118, CYLC2, ZBBX, RSPH4A, CAPSL
